cilium organization
Rattus norvegicus, Gene Ontology annotations

A process that is carried out at the cellular level which results in the assembly, arrangement of constituent parts, or disassembly of a cilium, a specialized eukaryotic organelle that consists of a filiform extrusion of the cell surface. Each cilium is bounded by an extrusion of the cytoplasmic membrane, and contains a regular longitudinal array of microtubules, anchored basally in a centriole.

Identifier: GO:0044782
Synonyms: microtubule-based flagellum organization
Parent terms: is a organelle organization; is a plasma membrane bounded cell projection organization
Child terms with annotated genes: ciliary basal body organization (6); intraciliary transport (45); cilium assembly (360); cilium disassembly (6)
Aspect: biological process
Further genes annotated only to more specific terms: 360
Evidence codes: IBA biological aspect of ancestor; IEA electronic annotation; ISO sequence orthology; ISS sequence or structural similarity

Genes annotated directly (12):
- Catip (ciliogenesis associated TTC17 interacting protein): involved in, ISS; IBA; ISO
- Ccdc32 (coiled-coil domain containing 32): involved in, ISS; IBA; ISO
- Cep78 (centrosomal protein 78): involved in, IBA; IEA; ISO
- Cfap126 (cilia and flagella associated protein 126): involved in, IBA; ISO
- Cimap3 (ciliary microtubule associated protein 3): acts upstream of or within positive effect, ISO
- Drc9 (dynein regulatory complex subunit 9): involved in, IBA
- Fam161b (FAM161 centrosomal protein B): involved in, IBA
- Ropn1 (rhophilin associated tail protein 1): acts upstream of or within, ISO | involved in, ISS
- Rttn (rotatin): involved in, IEA
- Tsga10ip (testis specific 10 interacting protein): involved in, IBA
- Ttc17 (tetratricopeptide repeat domain 17): involved in, ISS; IBA; IEA; ISO
- Wdr19 (WD repeat domain 19): involved in, IEA

Genes annotated directly: acts upstream of or within, ISO | involved in, IBA (4):
- Mns1 (meiosis-specific nuclear structural 1)
- Wdpcp (WD repeat containing planar cell polarity effector)
- Armc2 (armadillo repeat containing 2)
- Fam161a (FAM161 centrosomal protein A)

Genes annotated directly: acts upstream of or within, ISO (18):
Nectin2, Cfap70, Fbxo24, Drc1, Cwh43, Eno4, Ift80, Tmem107, Cfap44, Odad3, Dzip1, Zic2, Cfap43, Ccdc146, Cfap206, Ccdc88c, Cfap57, B3glct

Genes annotated directly: involved in, ISO (5):
Mark4, Nherf1, Prickle1, Ttc29, Odf2
